Phenotype: decreased olfactory sensory neuron number
Species: Mus musculus
Database: Mouse Genome Informatics, Mammalian Phenotype annotations of single-gene genotypes
Description: decreased number of the neurons in the olfactory epithelium that are activated by specific odorants
Identifier: MP:0020348
Synonyms: decreased olfactory receptor neuron number
Parent terms: is a decreased sensory neuron number; is a abnormal olfactory sensory neuron morphology

Genes whose perturbation gives this phenotype (2):
- Carns1 (carnosine synthase 1): Carns1<tm1.2Meck>/Carns1<tm1.2Meck> PMID:33040025
- Chd7 (chromodomain helicase DNA binding protein 7): Chd7<Gt(S20-7E1)Sor>/Chd7<+> PMID:19279158
